larval growth slow
Caenorhabditis elegans, WormBase phenotype annotations

Any variation that causes a reduction in growth rate during larval stages compared to control.

Identifier: WBPhenotype:0000685
Parent terms: is a retarded heterochronic variations; is a growth rate variant; is a larval growth variant

Genes whose perturbation gives this phenotype (10):
- clk-2 (Telomere length regulation protein clk-2): (RNAi) WBPaper00004941
- eat-5 (Innexin eat-5): (allele) WBPaper00001709
- fcd-2 (FANCD2): (allele) WB:WBVar00250302
- gip-2 (Gamma-tubulin interacting protein 2): (allele) WBPaper00048540
- hut-1 (UAA transporter): (RNAi) WBPaper00032977
- mttu-1 (putative mitochondrial tRNA-specific 2-thiouridylase 1): (RNAi) WBPaper00051536
- noca-1 (Non-centrosomal microtubule array protein 1): (allele) WBPaper00048540
- ptrn-1 (Patronin (microtubule-binding protein) homolog): (allele) WBPaper00048540
- svh-1 (Serine protease svh-1): (allele) WBPaper00046103
- ttr-31 (Transthyretin-like family protein): (RNAi) WBPaper00062212
